regulation of lysosome organization (GO:1905671)
Homo sapiens, miEAA, GO Annotations indirect mature

microRNAs (60):
- hsa-miR-125a-5p
- hsa-miR-125b-5p
- hsa-miR-136-5p
- hsa-miR-142-5p
- hsa-miR-16-5p
- hsa-miR-181a-5p
- hsa-miR-181b-5p
- hsa-miR-181c-5p
- hsa-miR-181d-5p
- hsa-miR-183-5p
- hsa-miR-205-3p
- hsa-miR-222-3p
- hsa-miR-24-3p
- hsa-miR-2467-5p
- hsa-miR-27b-3p
- hsa-miR-3120-3p
- hsa-miR-3174
- hsa-miR-32-3p
- hsa-miR-340-5p
- hsa-miR-345-3p
- hsa-miR-3609
- hsa-miR-3658
- hsa-miR-365a-3p
- hsa-miR-3919
- hsa-miR-3942-3p
- hsa-miR-4262
- hsa-miR-4319
- hsa-miR-4324
- hsa-miR-4424
- hsa-miR-4446-5p
- hsa-miR-4470
- hsa-miR-4732-3p
- hsa-miR-4735-5p
- hsa-miR-4755-5p
- hsa-miR-4756-3p
- hsa-miR-4775
- hsa-miR-5006-3p
- hsa-miR-548ah-5p
- hsa-miR-548aj-5p
- hsa-miR-548az-5p
- hsa-miR-548f-5p
- hsa-miR-548g-5p
- hsa-miR-548t-5p
- hsa-miR-548x-5p
- hsa-miR-5590-3p
- hsa-miR-590-3p
- hsa-miR-6501-3p
- hsa-miR-670-5p
- hsa-miR-6758-5p
- hsa-miR-6761-5p
- hsa-miR-6796-3p
- hsa-miR-6847-3p
- hsa-miR-6854-5p
- hsa-miR-6856-5p
- hsa-miR-7-5p
- hsa-miR-92a-3p
- hsa-miR-93-5p
- hsa-miR-95-5p
- hsa-miR-99a-3p
- hsa-miR-99b-3p
